Organism: Mus musculus
Source: miEAA, NPInter mature

microRNAs (2):
- mmu-miR-433-3p
- mmu-miR-431-5p

microRNA set: NONMMUG002276
